Organism: Homo sapiens
Source: Enrichr library BioPlex 2017
Set type: proteins that physically interact with the named protein or belong to its complex
Resource: http://bioplex.hms.harvard.edu/

Genes (92):
- FARSB (phenylalanyl-tRNA synthetase subunit beta)
- LSM1 (LSM1 homolog, mRNA degradation associated)
- ASCC1 (activating signal cointegrator 1 complex subunit 1)
- SNX27 (sorting nexin 27)
- SLK (STE20 like kinase)
- DDAH1 (dimethylarginine dimethylaminohydrolase 1)
- DUSP3 (dual specificity phosphatase 3)
- PSME2 (proteasome activator subunit 2)
- SNX6 (sorting nexin 6)
- TBC1D24 (TBC1 domain family member 24)
- VRK1 (VRK serine/threonine kinase 1)
- TLN1 (talin 1)
- PBK (PDZ binding kinase)
- DIS3 (DIS3 exosome endoribonuclease and 3'-5' exoribonuclease)
- GNL1 (G protein nucleolar 1)
- PIR (pirin)
- RHOA (ras homolog family member A)
- DCPH1 (damage control phosphatase 1)
- HSP90AA4P (heat shock protein 90 alpha family class A member 4, pseudogene)
- HDGFL2 (HDGF like 2)
- PRKCI (protein kinase C iota)
- KIAA1143 (KIAA1143)
- NARS1 (asparaginyl-tRNA synthetase 1)
- GLS (glutaminase)
- SBDS (SBDS ribosome maturation factor)
- SNX3 (sorting nexin 3)
- USO1 (USO1 vesicle transport factor)
- UBA1 (ubiquitin like modifier activating enzyme 1)
- FEN1 (flap structure-specific endonuclease 1)
- ITPA (inosine triphosphatase)
- OTUB1 (OTU deubiquitinase, ubiquitin aldehyde binding 1)
- DDX19B (DEAD-box helicase 19B)
- PMVK (phosphomevalonate kinase)
- EIF3J (eukaryotic translation initiation factor 3 subunit J)
- ETF1 (eukaryotic translation termination factor 1)
- SF3A1 (splicing factor 3a subunit 1)
- GNAQ (G protein subunit alpha q)
- UBLCP1 (ubiquitin like domain containing CTD phosphatase 1)
- ALDH2 (aldehyde dehydrogenase 2 family member)
- LZIC (leucine zipper and CTNNBIP1 domain containing)
- ARHGAP1 (Rho GTPase activating protein 1)
- H2BC11 (H2B clustered histone 11)
- CAB39 (calcium binding protein 39)
- SPR (sepiapterin reductase)
- RBM12 (RNA binding motif protein 12)
- POU2F1 (POU class 2 homeobox 1)
- PAK2 (p21 (RAC1) activated kinase 2)
- UBE2T (ubiquitin conjugating enzyme E2 T)
- TCEA1 (transcription elongation factor A1)
- MCTS1 (MCTS1 re-initiation and release factor)
- VPS26A (VPS26 retromer complex component A)
- TMEM237 (transmembrane protein 237)
- KIF2A (kinesin family member 2A)
- ADSL (adenylosuccinate lyase)
- RPRD1A (regulation of nuclear pre-mRNA domain containing 1A)
- NAA15 (N-alpha-acetyltransferase 15, NatA auxiliary subunit)
- BLVRB (biliverdin reductase B)
- LETM1 (leucine zipper and EF-hand containing transmembrane protein 1)
- PYGB (glycogen phosphorylase B)
- EIF2A (eukaryotic translation initiation factor 2A)
- HMGCS1 (3-hydroxy-3-methylglutaryl-CoA synthase 1)
- DENR (density regulated re-initiation and release factor)
- NAA50 (N-alpha-acetyltransferase 50, NatE catalytic subunit)
- TES (testin LIM domain protein)
- SYAP1 (synapse associated protein 1)
- PAK1 (p21 (RAC1) activated kinase 1)
- GTF2F1 (general transcription factor IIF subunit 1)
- PUS7 (pseudouridine synthase 7)
- PYM1 (PYM1 exon junction complex associated factor)
- OXSR1 (oxidative stress responsive kinase 1)
- GPKOW (G-patch domain and KOW motifs)
- HDLBP (high density lipoprotein binding protein)
- CTNNBL1 (catenin beta like 1)
- NME2 (NME/NM23 nucleoside diphosphate kinase 2)
- PTPN11 (protein tyrosine phosphatase non-receptor type 11)
- RPRD1B (regulation of nuclear pre-mRNA domain containing 1B)
- GCA (grancalcin)
- FTO (FTO alpha-ketoglutarate dependent dioxygenase)
- MAP2K1 (mitogen-activated protein kinase kinase 1)
- PNPO (pyridoxamine 5'-phosphate oxidase)
- PPID (peptidylprolyl isomerase D)
- NME2P1 (NME2 pseudogene 1)
- SCRN1 (secernin 1)
- CTH (cystathionine gamma-lyase)
- PAPSS1 (3'-phosphoadenosine 5'-phosphosulfate synthase 1)
- RING1 (ring finger protein 1)
- MAPK6 (mitogen-activated protein kinase 6)
- EEF1A2 (eukaryotic translation elongation factor 1 alpha 2)
- PAPOLA (poly(A) polymerase alpha)
- ATG3 (autophagy related 3)
- ADK (adenosine kinase)
- CCNYL1 (cyclin Y like 1)

Set: FGB
